Gene list: fcgr3b
Species: Homo sapiens
Database: Harmonizome dataset GeneRIF Biological Term Annotations
Description: Fc fragment of IgG, low affinity IIIb, receptor (CD16b). The protein encoded by this gene is a low affinity receptor for the Fc region of gamma immunoglobulins (IgG). The encoded protein acts as a monomer and can bind either monomeric or aggregated IgG. This gene may function to capture immune complexes in the peripheral circulation. Several transcript variants encoding different isoforms have been found for this gene. A highly-similar gene encoding a related protein is also found on chromosome 1. [provided by RefSeq, Aug 2012] (NCBI Entrez Gene Database, 2215)
Set type: biological term
Association: gene-biological term associations from literature-supported statements describing functions of genes
Measurement: association by literature curation

Genes (9):
- C4A (complement C4A (Chido/Rodgers blood group))
- CCL3L1 (C-C motif chemokine ligand 3 like 1)
- DEFB4A (defensin beta 4A)
- FCER1G (Fc epsilon receptor Ig)
- FCGR2A (Fc gamma receptor IIa)
- FCGR2B (Fc gamma receptor IIb)
- FCGR2C (Fc gamma receptor IIc (gene/pseudogene))
- FCGR3A (Fc gamma receptor IIIa)
- FCGR3B (Fc gamma receptor IIIb)
